GO term: proton-transporting V-type ATPase, V0 domain
Species: Sus scrofa
Database: Gene Ontology annotations
Description: A protein complex that forms part of a proton-transporting V-type ATPase and mediates proton transport across a membrane. The V0 complex consists of at least four different subunits (a,c,d and e); six or more c subunits form a proton-binding rotor ring.
Identifier: GO:0033179
Parent terms: is a proton-transporting two-sector ATPase complex, proton-transporting domain; part of proton-transporting V-type ATPase complex
Child terms with annotated genes: vacuolar proton-transporting V-type ATPase, V0 domain (8)
Aspect: cellular component
Evidence codes: IEA electronic annotation

Genes annotated directly: part of, IEA (13):
ATP6V0C TCIRG1 ATP6V0E1 A0A287BA99 ATP6V0D1 ATP6V0B A0A287A846 A0A4X1TX98 ATP6V0A1 ATP6V0D2 ATP6V0A4 ATP6V0E2 ATP6V0A2

Further genes annotated to more specific terms (1):
- RNASEK (ribonuclease K)
